Transcription factor: ZNF563 (zinc finger protein 563)
Species: Homo sapiens
Database: ChEA3 tissue library, colon
Content: genes co-expressed with the factor in samples of this tissue

Co-expressed genes (300):
GRK4, UQCRHL, ZNF425, ZNF430, RAD9B, ZNF619, ZNF286B, LIN52, MOBP, ZNF674, CEP44, ZNF557, PDE12, C12orf60, SCN11A, TMEM68, DNAH2, LDHC, FBXW10, GS1-124K5.2, ZNF630, ETFBKMT, ADCY10, ANKRD62, B3GNT4,
ZNF620, NWD1, CATSPERG, SLC5A5, ZNF669, PDCD6IPP2, ACTR3B, CPSF2, SLC4A1AP, RSPH10B2, SPATA31C1, DSTYK, ZNF714, DNTTIP2, CEP76, CCNB3P1, GPR157, SLC25A30, ZNF431, MTPAP, ZNF555, MTO1, ARSK, DNAH10OS, NRDE2,
RSPH10B, POLN, CALN1, ZNF136, CHRNA7, DMC1, CORIN, METTL6, THEM4, FCF1, ODAPH, LYRM7, NOX5, FBXO24, SLC22A11, FAM151B, CCDC27, ST8SIA5, PAPOLG, C2orf92, STKLD1, PHAF1, CYP1A2, ANKRD18B, FBXW12,
KIAA2012, FNIP1, PRLHR, ZNF124, MED17, CNBD2, METTL8, CCDC144CP, SYCP1, GPR137C, VWA3A, P2RX5-TAX1BP3, PNPLA1, BP-21201H5.1, MLANA, GMEB1, FER, CYP3A43, PRXL2C, BEND2, AP3B2, NUDCD2, TTL, THUMPD1, ZNHIT3,
TRIM73, LRRC34, GSTCD, PABPC1P11, A2ML1, AP006285.1, AP006285.2, MORN3, COA8, KLHL7, CTD-2192J16.17, KLB, AP003068.18, CRPPA, C16orf95, MCF2L2, CA5B, HDIP1, ZNF485, ZFR2, RNF168, GPALPP1, LRRC8E, ZNF667, MSANTD1,
NEB, HSPA4L, ZNF788P, YWHAQP5, SLC35D4, PSPN, THAP6, LRRC36, C2orf81, ZNF713, PROX2, ZNF716, ZNF684, ZNF20, PLEKHD1, RCN2, PGBD4, RBM22P2, DBT, RP11-484L7.2, NOS2P3, GRM6, SCD5, CTD-3105H18.14, CIMIP5,
RP5-1063M23.3, CATSPER2P1, AIPL1, ZSCAN2, ABRAXAS1, ZNF121, RPS20P22, FNTA, MTRFR, ZNF426, NANOG, GVQW1, RPS6KL1, PNLIPRP1, CACNG8, PINLYP, NDUFA9, AMN1, RILPL1, ARSG, ICA1L, MTHFD2P1, SLFN12L, TRAPPC2, RP11-111M22.2,
CDKL3, HYAL4, VWA5B1, PDZD9, RP11-454F8.2, SLC4A5, ATP8B3, KCNA7, TMEM78, ZFP42, CFAP107, WBP2NL, INIP, UNC13C, WHAMMP2, RP11-1016B18.1, SMIM8, SCART1, IZUMO1, ZNF843, POTEI, CLLU1, MPHOSPH9, ZSCAN4, GLB1L3,
ZC3H14, ZNF16, HSPB9, AOX2P, CFAP251, CENPL, TMC2, RAB33B, MEIOC, SAG, RP11-74M13.4, CFAP92, PXYLP1, CTCFL, AC110926.4, RP5-1198O20.5, TCTN2, SRD5A1, CCDC148, KIN, CDHR3, RBM28, DDX52, KCNJ14, RP11-231P20.2,
RAB21, MED28, ZNF99, FBXO48, CELF5, LCA5L, CA6, RP1-217P22.2, STEEP1, ZNF765, SLC36A3, ZNF157, AC009060.1, MYCBPAP, NUDT19, ACBD7, RP11-583F2.1, MRPL42, RP11-1348G14.1, CACNA1A, PIAS2, CNR2, CTD-2568A17.1, GOLGA6A, SLC22A25,
PRMT8, CTD-2547L16.3, SLC4A8, DEPDC4, AP4S1, GADL1, RP11-58E21.1, MACROD2, ZNF37BP, PHAX, GUSBP5, TCF23, CD300LD, LAMB4, KCNG4, LRRD1, DRC8, RP1-34L19.1, GALR1, TPH2, PKD1L2, ZNF37A, DNAH17, GOLGA6D, LDHAL6A,
KIR3DX1, NPFFR1, TMEM116, SLC19A4P, ADGRD2, TCAF2, DNAJC28, ZNF419, ZKSCAN3, XRCC2, USP8, DNAH10, NME7, SLC9A7, ANGPT4, CTD-2206N4.4, DDX25, ZNF546, ATP5F1EP2, EPS15P1, FAM153CP, RP11-362F19.2, MYOZ3, RBBP5, PPP5D1P
